Phenotype: Parietal encephalocele
Species: Homo sapiens
Database: Human Phenotype Ontology gene annotations
Description: An encephalocele located between bregma and lambda.
Identifier: HP:0011816
Parent terms: is a Encephalocele

Genes with this phenotype in their diseases (1):
- FILIP1 (filamin A interacting protein 1): neuromuscular disorder, congenital, with dysmorphic facies (OMIM:620775, 1/5)
